Organism: Caenorhabditis elegans
Source: WormBase anatomy annotations

Genes expressed here (4):
- hlh-1 (Myoblast determination protein 1 homolog): WBPaper00001358
- mab-5 (Homeobox protein mab-5): WBPaper00040986
- elt-6 (Transcription factor elt-6): WBPaper00004833
- egl-18 (Putative transcription factor egl-18): WBPaper00004833

Structure: MSpappaa
Embryonic cell of pedigree MSpappaa.
Identifier: WBbt:0006637
Parent terms: is a body wall muscle cell from MS lineage; is a embryonic cell; is a VML muscle
